Organism: Homo sapiens
Source: Rat Genome Database disease ontology annotations
Evidence codes: EXP inferred from experiment; HEP high-throughput expression pattern; IAGP association of genotype and phenotype; IEP expression pattern; IMP mutant phenotype; ISO sequence orthology; ISS sequence or structural similarity

Genes annotated directly (134):
- ZNF667-AS1 (ZNF667 antisense RNA 1): EXP from CTD PMID:33512044
- VLDLR (very low density lipoprotein receptor): IAGP from ClinVar PMID:25741868
- PFKM (phosphofructokinase, muscle): IAGP from ClinVar PMID:28492532
- CHD1L (chromodomain helicase DNA binding protein 1 like): IAGP from ClinVar PMID:28492532
- CUBN (cubilin): IAGP from ClinVar PMID:25741868
- ALG1 (ALG1 chitobiosyldiphosphodolichol beta-mannosyltransferase): IAGP from ClinVar PMID:25741868
- DBT (dihydrolipoamide branched chain transacylase E2): IAGP from ClinVar PMID:25741868
- CRP (C-reactive protein): disease progression, IEP PMID:23057648
- CLCN2 (chloride voltage-gated channel 2): IAGP from ClinVar PMID:25741868
- PRAME (PRAME nuclear receptor transcriptional regulator): severity, IEP PMID:27486988
- BIRC7 (baculoviral IAP repeat containing 7): exacerbates, HEP PMID:31964418
- AK2 (adenylate kinase 2): IAGP from ClinVar PMID:28492532
- NDUFV3 (NADH:ubiquinone oxidoreductase subunit V3): IAGP from ClinVar PMID:24033266
- ATRN (attractin): IAGP from ClinVar PMID:25741868
- FAT1 (FAT atypical cadherin 1): IAGP from ClinVar PMID:25741868
- LAMA5 (laminin subunit alpha 5): IAGP from ClinVar PMID:25741868
- PIGA (phosphatidylinositol glycan anchor biosynthesis class A): IAGP from ClinVar PMID:10087994
- NRXN2 (neurexin 2): IAGP from ClinVar PMID:25741868
- HACD1 (3-hydroxyacyl-CoA dehydratase 1): IAGP from ClinVar PMID:28492532
- WASHC5 (WASH complex subunit 5): IAGP from ClinVar PMID:25741868
- SPG7 (SPG7 matrix AAA peptidase subunit, paraplegin): IAGP from ClinVar PMID:16534102
- MKI67 (marker of proliferation Ki-67): IAGP from ClinVar PMID:25741868
- KIT (KIT proto-oncogene, receptor tyrosine kinase): IAGP from ClinVar PMID:25741868
- IMPG1 (interphotoreceptor matrix proteoglycan 1): IAGP from ClinVar PMID:28492532
- TCF3 (transcription factor 3): IAGP from ClinVar PMID:25741868
- TFG (trafficking from ER to golgi regulator): IAGP from ClinVar PMID:25741868
- BAP1 (BRCA1 associated deubiquitinase 1): EXP from CTD PMID:21874000; IAGP from ClinVar; IAGP from OMIM; 3 more | disease progression, IEP PMID:25147369
- SCN1B (sodium voltage-gated channel beta subunit 1): IAGP from ClinVar PMID:17576681
- WDR35 (WD repeat domain 35): IAGP from ClinVar PMID:25741868
- TMEM127 (transmembrane protein 127): IAGP from ClinVar PMID:25741868
- EIF2AK4 (eukaryotic translation initiation factor 2 alpha kinase 4): IAGP from ClinVar PMID:28492532
- SKIC2 (SKI2 subunit of superkiller complex): IAGP from ClinVar PMID:24033266
- NDUFS4 (NADH:ubiquinone oxidoreductase subunit S4): IAGP from ClinVar PMID:28492532
- ARSL (arylsulfatase L): IAGP from ClinVar PMID:25741868
- PIK3CD (phosphatidylinositol-4,5-bisphosphate 3-kinase catalytic subunit delta): IAGP from ClinVar PMID:25741868
- COASY (Coenzyme A synthase): IAGP from ClinVar PMID:25741868
- ACTN4 (actinin alpha 4): IAGP from ClinVar PMID:25741868
- SIK1 (salt inducible kinase 1): IAGP from ClinVar PMID:25741868
- TSC2 (TSC complex subunit 2): IAGP from ClinVar PMID:24033266
- SLC45A2 (solute carrier family 45 member 2): IAGP from ClinVar PMID:18463683
- TCOF1 (treacle ribosome biogenesis factor 1): IAGP from ClinVar PMID:25741868
- AFG2A (AAA ATPase AFG2A): IAGP from ClinVar PMID:25741868
- DOCK2 (dedicator of cytokinesis 2): IAGP from ClinVar PMID:25741868
- PIGT (phosphatidylinositol glycan anchor biosynthesis class T): IAGP from ClinVar PMID:25741868
- UCHL1 (ubiquitin C-terminal hydrolase L1): IAGP from ClinVar PMID:25741868
- CC2D2A (coiled-coil and C2 domain containing 2A): IAGP from ClinVar PMID:25741868
- MCAM: disease progression, IEP PMID:19958117
- MME (membrane metalloendopeptidase): IAGP from ClinVar PMID:25741868
- USP18 (ubiquitin specific peptidase 18): IAGP from ClinVar PMID:25741868
- JMJD6 (jumonji domain containing 6, arginine demethylase and lysine hydroxylase): EXP from CTD PMID:30619488
- PIGN (phosphatidylinositol glycan anchor biosynthesis class N): IAGP from ClinVar PMID:25741868
- AARS2 (alanyl-tRNA synthetase 2, mitochondrial): IAGP from ClinVar PMID:28492532
- NT5C3A (5'-nucleotidase, cytosolic IIIA): IAGP from ClinVar PMID:25741868
- VEGFA (vascular endothelial growth factor A): IEP PMID:11914216
- RPGR (retinitis pigmentosa GTPase regulator): IAGP from ClinVar PMID:24033266
- DNAJC21 (DnaJ heat shock protein family (Hsp40) member C21): IAGP from ClinVar PMID:25741868
- IFT122 (intraflagellar transport 122): IAGP from ClinVar PMID:25741868
- PLCB4 (phospholipase C beta 4): EXP from CTD PMID:27089179; IAGP from ClinVar; IAGP from ClinVar PMID:31186267
- RPS29 (ribosomal protein S29): IAGP from ClinVar PMID:25741868
- CPS1 (carbamoyl-phosphate synthase 1): IAGP from ClinVar PMID:22173106
- PACS2 (phosphofurin acidic cluster sorting protein 2): IAGP from ClinVar PMID:25741868
- PHGDH (phosphoglycerate dehydrogenase): IAGP from ClinVar PMID:25741868
- CCDC88C (coiled-coil and HOOK domain protein 88C): IAGP from ClinVar PMID:18414213
- FBN2 (fibrillin 2): IAGP from ClinVar PMID:18414213
- RECQL4 (RecQ like helicase 4): IAGP from ClinVar PMID:17576681
- MFN2 (mitofusin 2): IAGP from ClinVar; IAGP from ClinVar PMID:16043786
- INPP5K (inositol polyphosphate-5-phosphatase K): IAGP from ClinVar PMID:25741868
- STT3A (STT3 oligosaccharyltransferase complex catalytic subunit A): IAGP from ClinVar PMID:25741868
- GNA11 (G protein subunit alpha 11): EXP from CTD PMID:22733540
- SYNE1 (spectrin repeat containing nuclear envelope protein 1): IAGP from ClinVar PMID:25401298
- DNASE1L3 (deoxyribonuclease 1L3): IAGP from ClinVar PMID:25741868
- HADHB (hydroxyacyl-CoA dehydrogenase trifunctional multienzyme complex subunit beta): IAGP from ClinVar PMID:25741868
- EXOSC9 (exosome component 9): IAGP from ClinVar PMID:16199547
- ABCB6 (ATP binding cassette subfamily B member 6 (LAN blood group)): IAGP from ClinVar PMID:25741868
- AUH (AU RNA binding methylglutaconyl-CoA hydratase): IAGP from ClinVar PMID:25741868
- DNAJC13 (DnaJ heat shock protein family (Hsp40) member C13): IAGP from ClinVar PMID:25741868
- LAMA1 (laminin subunit alpha 1): IAGP from ClinVar PMID:25741868
- GLB1 (galactosidase beta 1): IAGP from ClinVar PMID:10737981
- TRAPPC9 (trafficking protein particle complex subunit 9): IAGP from ClinVar PMID:25741868
- NUBPL (NUBP iron-sulfur cluster assembly factor, mitochondrial): IAGP from ClinVar PMID:28492532
- LAMC3 (laminin subunit gamma 3): IAGP from ClinVar PMID:25741868
- VPS35 (VPS35 retromer complex component): IAGP from ClinVar PMID:25741868
- MAP3K6 (mitogen-activated protein kinase kinase kinase 6): IAGP from ClinVar; IAGP from ClinVar PMID:25741868
- MRPS7 (mitochondrial ribosomal protein S7): IAGP from ClinVar PMID:28492532
- JAG2 (jagged canonical Notch ligand 2): IAGP from ClinVar PMID:25741868
- NBEA (neurobeachin): IAGP from ClinVar PMID:25741868
- BRCA2 (BRCA2 DNA repair associated): susceptibility, IAGP PMID:22187320
- TAF15 (TATA-box binding protein associated factor 15): IAGP from ClinVar PMID:25741868
- EIF1AX (eukaryotic translation initiation factor 1A X-linked): EXP from CTD PMID:23793026
- SERPINE1 (serpin family E member 1): treatment, IMP PMID:9326241
- DCTN1 (dynactin subunit 1): IAGP from ClinVar PMID:19506225
- P3H1 (prolyl 3-hydroxylase 1): IAGP from ClinVar PMID:25741868
- CYSLTR2 (cysteinyl leukotriene receptor 2): EXP from CTD PMID:27089179
- SF3B1 (splicing factor 3b subunit 1): EXP from CTD PMID:23313955; IAGP from ClinVar PMID:25741868
- ALDH7A1 (aldehyde dehydrogenase 7 family member A1): IAGP from ClinVar PMID:25741868
- GRM1 (glutamate metabotropic receptor 1): ISS from MouseDO
- GFM1 (G elongation factor mitochondrial 1): IAGP from ClinVar PMID:25741868
- SLC39A7 (solute carrier family 39 member 7): IAGP from ClinVar PMID:25741868
- SMARCAL1 (SNF2 related chromatin remodeling annealing helicase 1): IAGP from ClinVar PMID:25741868
- COL9A3 (collagen type IX alpha 3 chain): IAGP from ClinVar PMID:25741868
- ACTG1 (actin gamma 1): IAGP from ClinVar PMID:24033266
- IL12RB1 (interleukin 12 receptor subunit beta 1): IAGP from ClinVar PMID:28492532
- KDM5B (lysine demethylase 5B): severity, IEP PMID:22669717
- IGF1 (insulin like growth factor 1): disease progression, IEP PMID:23197685
- IL17RC (interleukin 17 receptor C): IAGP from ClinVar PMID:25741868
- PDE10A (phosphodiesterase 10A): IAGP from ClinVar; IAGP from ClinVar PMID:25741868
- CEP83 (centrosomal protein 83): IAGP from ClinVar PMID:25741868
- PGM2 (phosphoglucomutase 2): IAGP from ClinVar PMID:25741868
- ENO3 (enolase 3): IAGP from ClinVar PMID:28492532
- GNAQ (G protein subunit alpha q): EXP from CTD PMID:22733540
- IFT81 (intraflagellar transport 81): IAGP from ClinVar; IAGP from ClinVar PMID:25741868
- MBD4 (methyl-CpG binding domain 4, DNA glycosylase): EXP from CTD; IAGP from ClinVar PMID:25741868; IAGP from ClinVar PMID:28492532 | susceptibility, IAGP from OMIM
- CWF19L1 (CWF19 like cell cycle control factor 1): IAGP from ClinVar PMID:25741868
- ADAMTS17 (ADAM metallopeptidase with thrombospondin type 1 motif 17): IAGP from ClinVar PMID:25741868
- DLD (dihydrolipoamide dehydrogenase): IAGP from ClinVar PMID:25741868
- LACC1 (laccase domain multifunctional purine nucleosidase 1): IAGP from ClinVar PMID:25741868
- SERPINF1 (serpin family F member 1): severity, ISO PMID:23793989
- MAPK8IP3 (mitogen-activated protein kinase 8 interacting protein 3): IAGP from ClinVar PMID:25741868
- POLR3A (RNA polymerase III subunit A): IAGP from ClinVar PMID:25741868
- WHRN (whirlin): IAGP from ClinVar PMID:24033266
- CEP63 (centrosomal protein 63): IAGP from ClinVar PMID:18414213
- NCOR2 (nuclear receptor corepressor 2): IAGP from ClinVar PMID:25741868
- WDR36 (WD repeat domain 36): IAGP from ClinVar; IAGP from ClinVar PMID:28492532
- MGAT1 (alpha-1,3-mannosyl-glycoprotein 2-beta-N-acetylglucosaminyltransferase): IAGP from ClinVar PMID:25741868
- CYP2D6 (cytochrome P450 family 2 subfamily D member 6 (gene/pseudogene)): IAGP from ClinVar PMID:15159443
- HLA-B (major histocompatibility complex, class I, B): IAGP from ClinVar | severity, IEP PMID:9286277
- KDR (kinase insert domain receptor): disease progression, IEP PMID:21984395
- PPIB (peptidylprolyl isomerase B): IAGP from ClinVar PMID:25741868
- ZFYVE27 (zinc finger FYVE-type containing 27): IAGP from ClinVar PMID:16826525
- CHEK2 (checkpoint kinase 2): IAGP from ClinVar PMID:21876083
- COG2 (component of oligomeric golgi complex 2): IAGP from ClinVar PMID:25741868
- STAT2 (signal transducer and activator of transcription 2): IAGP from ClinVar PMID:25741868
- XRCC4 (X-ray repair cross complementing 4): IAGP from ClinVar PMID:28492532
- MEGF10 (multiple EGF like domains 10): IAGP from ClinVar PMID:28492532

Genes annotated directly: IAGP from ClinVar (697):
AATF ABCA10 ABCA2 ABCB5 ABCG1 ACCS ACCSL ACLY ACOT12 ACSBG1 ACSL6 ACTR1A ACTR8 ADAM23 ADAM33 ADAMTS7 ADCK2 ADGRB3 AHCTF1 AHDC1 AHNAK2 AIMP1 AIRIM AKR1E2 ALDH16A1
ALKBH3 ALKBH7 ANAPC4 ANGEL1 ANGEL2 ANKDD1A ANKRD36 ANKRD6 ANKS3 AP2A1 APEX1 APLF APLP1 APOBEC3D APPL2 ARAF AREL1 ARRB1 ART1 ASB2 ASPHD2 ASTN2 ATAD3B ATAT1 ATF7IP
ATF7IP2 ATG12 ATG2A ATG4C ATG9A ATP13A1 ATP6V0A1 ATP6V1C1 ATRNL1 ATXN3 ATXN7L3 BATF3 BBS4 BBS7 BDH1 BIN3 BIRC6 BLTP2 BRMS1 BRSK2 BTN2A1 BTN3A2 C16orf89 C19orf53 C1orf105
C1QTNF8 C1S C22orf23 C8G CAAP1 CAMTA2 CAPZA1 CARD16 CARM1 CAST CCDC110 CCDC13 CCDC18 CCDC88A CCHCR1 CD2AP CD44 CD6 CD81 CDC27 CDC37 CDC42BPB CDH19 CDH4 CDHR2
CDK15 CDK16 CDK2AP1 CDS2 CDYL CELA2B CELF5 CELF6 CENPI CEP131 CEP164 CEP170B CEP43 CHAC1 CHAF1A CHAMP1 CHD1 CHPT1 CHTF18 CIAO2B CIRBP CIT CLASP2 CLEC16A CLHC1
CMTM7 CNEP1R1 CNN3 CNOT8 CNTLN CNTRL COL11A2 COL16A1 COLGALT2 COPA COPZ1 COQ8A CORO1C CORO2B COXFA4L2 CPNE7 CPNE8 CPO CPXM2 CPZ CRACR2A CRELD2 CROCC CRTAC1 CRTC1
CRYBG2 CSF1 CSGALNACT2 CTSW CUX1 CXXC1 CYB5R1 CYFIP1 CYP20A1 CYTH3 DCP1B DDX18 DDX5 DDX54 DDX60 DECR2 DEF8 DHX30 DIS3L DNA2 DNAH14 DNAJC4 DOCK1 DPH6 DPY19L2
DUSP11 DVL3 DYNC1H1 DYRK4 ECH1 EEF1A1 EFCAB3 EFCAB6 EHBP1L1 EHMT2 EIF2AK1 EIF3D EIF3F EIF3I EIF3L EMC1 EML2 EML3 ENDOV ENOSF1 EPHA5 EPHX2 ERAP1 ERC1 ETV7
EXOC3 FAAP100 FADS1 FAM120B FAM149A FAM168A FAM174A FAM53A FARP2 FBXL18 FBXO44 FBXW9 FERMT3 FIP1L1 FIRRM FLRT2 FLYWCH1 FMNL2 FNBP1 FNTA FOXJ3 FOXRED1 FRG1 FRY FUS
FYN FZR1 GABPB2 GABRG3 GART GCLM GCN1 GEM GEMIN5 GET4 GFPT2 GINS3 GIT2 GLB1L GLIPR2 GLMN GLT8D1 GMIP GNB1L GOLGA3 GPI GPX7 GRAMD1A GREB1 GRP
GSTA3 GSTA4 GSTM2 GTF2F2 GTF2IRD1 GTF3C1 GTF3C3 GTPBP4 H2AZ1 HDLBP HECTD1 HECTD3 HELZ HEMK1 HERC2 HHATL HINT1 HLA-A HLA-C HLA-DMB HLA-DPA1 HLA-DPB1 HLA-DQB1 HLA-F HLA-G
HNRNPDL HNRNPU HOMER3 HR HSP90AB1 HSPBAP1 HTR1E ICA1 ICAM3 IDH1 IFRD1 IGSF11 IKBKE IMMP1L IMPA1 IMPDH2 INPP4B INTS1 INTS3 INTS9 IP6K2 IPO4 IRF9 IST1 ITGAX
ITPR3 JAK1 JPT2 KANK1 KANSL2 KAT2A KAT8 KBTBD4 KCNK2 KCTD9 KDM2A KIAA1549L KIAA1755 KIF11 KIF13A KIF17 KIF1C KIF26B KNDC1 KPNA4 KRI1 KTN1 LAMP1 LAPTM4A LCTL
LDHAL6A LEFTY1 LENG8 LGALS4 LILRA2 LIN7B LLPH LMAN2L LMBR1 LRCH4 LRPPRC LRRC1 LRRC45 LRRC73 LTBP1 LYAR MAD1L1 MAD2L2 MAEL MAF1 MAGOHB MAML3 MAN2B2 MAPK6 MAPK8IP2
MAPRE1 MARK4 MCM5 MCM7 MCM8 MED31 MED8 METTL8 MFSD1 MGAT4B MGAT5 MGAT5B MGRN1 MKNK2 MOK MPPED2 MRC2 MRGBP MROH1 MRPL14 MRPL24 MRPL27 MRPL38 MTHFD1L MUS81
MYLK4 MYO10 MYO9B NAE1 NARF NAT10 NBEAL2 NCKAP1 NECTIN2 NEDD4 NEO1 NEU3 NFE2L1 NFE2L3 NFX1 NLRC5 NLRP11 NLRP6 NME4 NMRK2 NMT2 NOAZFP NOL6 NOP58 NPLOC4
NPM3 NR2F6 NRDE2 NSUN3 NUP35 NUP54 OBSCN OCEL1 ODF2 OPALIN OXSR1 P2RX4 P2RX6 PABPC1 PAMR1 PANK3 PANK4 PARP4 PASK PATL1 PAXBP1 PCBP2 PCNX1 PCSK6 PCSK7
PDCD11 PDE4DIP PDXDC1 PES1 PFKL PFKP PGAP6 PHACTR4 PHF20L1 PI4KA PIP4P1 PITHD1 PKD1L2 PKN1 PLA1A PLCG1 PLD2 PLXNB1 PLXNB2 PLXNB3 PMEL PNPT1 POLN POLRMT PPARGC1B
PPFIA4 PPIL2 PPP1R9B PPP2R5D PPP5C PPP6R2 PREX1 PRKCA PRKG2 PRKRA PROSER3 PRPF40A PRPF40B PRRC2A PSMD7 PSME1 PSMF1 PSPH PTK7 PTPRM PTPRU PTX4 PUS7 PYGB PYROXD2
QKI QPCT RAB12 RAB17 RAB2B RAB38 RABEP1 RAP1GAP RAPGEF1 RAPGEFL1 RASAL2 RASIP1 RAVER1 RBM28 RBM39 RBPMS RC3H2 RCL1 RCOR3 REV3L REXO1 REXO5 RFC1 RGS10 RILPL1
RNF145 RNF212 RPL30 RPLP2 RPS16 RPS6KA2 RPUSD3 RREB1 RRP1 RRP7A RXRB SAP130 SAP18 SAP30BP SAR1B SARNP SAXO4 SCFD2 SCNN1D SCPEP1 SCYL2 SEC24C SELENBP1 SEMA6A SENP6
SETD5 SETDB1 SFSWAP SGK1 SGSM2 SGSM3 SHC2 SIDT2 SIGLEC1 SIPA1 SIPA1L3 SIRPA SIRT3 SIRT5 SKA2 SLC15A4 SLC25A10 SLC25A6 SLC26A11 SLC29A2 SLC2A4RG SLC37A3 SLC38A10 SLC38A3 SLC41A3
SLC44A2 SLC66A1 SLC6A15 SLC75A1 SLC7A1 SLC9D1 SLU7 SMC6 SMU1 SMYD3 SMYD4 SNAPC4 SNX8 SPAG16 SPAG7 SPAG9 SPATA20 SPMIP4 SPTBN5 SSNA1 ST3GAL4 STAG3 STARD3 STEAP1B STIP1
STK10 STK32C STKLD1 STRN3 SUDS3 SUZ12 SV2A SYNE3 SYNJ2 TAF1C TAOK3 TAP1 TAP2 TARBP1 TBC1D16 TBC1D17 TBC1D32 TBC1D5 TBCD TBL1X TBL3 TCF7 TCP1 TESK1 TEX2
TF TFPT TIAL1 TIGD3 TIMMDC1 TIPRL TLN1 TM7SF3 TMBIM6 TMC6 TMEM106C TMEM117 TMEM120A TMEM131L TMEM141 TMEM165 TMEM266 TMEM63B TMEM98 TMTC1 TMTC4 TMX3 TNFRSF25 TOR2A TPR
TPTE TPTE2 TPX2 TRAPPC10 TRIM51 TROAP TRPC3 TRPM1 TSNARE1 TSPAN9 TTC13 TTC21A TTC38 TTLL1 TTLL12 TUBE1 TVP23B TYRO3 UACA UBQLN1 UBR5 UBXN1 UGDH ULK4 USE1
USP33 USP34 USP35 VASH1 VEGFB VPS13D VPS37C VPS4A VPS52 VPS9D1 WDR54 WDR88 WNK2 XG XPO7 XRCC1 YAE1 YPEL3 YTHDC2 ZC3H18 ZC3H7A ZCCHC14 ZFAT ZFYVE28 ZMYM4
ZMYM5 ZMYND12 ZNF106 ZNF207 ZNF227 ZNF324 ZNF397 ZNF438 ZNF441 ZNF471 ZNF492 ZNF518B ZNF527 ZNF57 ZNF578 ZNF596 ZNF597 ZNF614 ZNF703 ZNF749 ZNF792 ZNF91

Disease: uveal melanoma
A uveal cancer that has material basis in uvea pigment cells.
Identifier: DOID:6039
Synonyms: melanoma of uvea
Parent terms: is a melanoma; is a uveal cancer
